Organism: Bos taurus
Source: Gene Ontology annotations
Aspect: biological process
Evidence codes: IBA biological aspect of ancestor; IEA electronic annotation

Genes annotated directly (1):
- VPS51 (VPS51 subunit of GARP complex): involved in, IBA

Genes annotated directly: involved in, IEA (14):
- CCDC91 (coiled-coil domain containing 91)
- GOLGA5 (golgin A5)
- PRKD1 (protein kinase D1)
- STX10 (syntaxin 10)
- STX5 (syntaxin 5)
- STX6 (syntaxin 6)
- TMED10 (transmembrane p24 trafficking protein 10)
- TRAPPC10 (trafficking protein particle complex subunit 10)
- TRAPPC3 (trafficking protein particle complex subunit 3)
- TRAPPC3L (trafficking protein particle complex subunit 3L)
- TRAPPC5 (trafficking protein particle complex subunit 5)
- TRAPPC6A (trafficking protein particle complex subunit 6A)
- TRAPPC6B (trafficking protein particle complex subunit 6B)
- USO1

Further genes annotated to more specific terms (185):
ACBD3, AMN, ANK1, ANK3, AP1AR, AP1G1, AP1M1, AP1M2, AP2M1, AP3D1, AP3M1, AP3M2, AP3S1, AP3S2, AP4M1, ARCN1, ARFGAP2, ARFGAP3, ARFRP1, ARL3, ARL8B, ATP9A, ATP9B, BCAP31, BICD2,
BLTP3B, BLZF1, BNIP1, CCDC93, CD81, CEP19, CIDEB, CLN3, CNIH4, COG1, COG2, COG3, COG4, COG5, COG6, COG7, COG8, COMMD1, COPA, COPB1, COPB2, COPE, COPG1, COPG2, COPZ1,
COPZ2, CORO7, CREB3L2, CUL3, DOP1A, DOP1B, DYNLT1, E1BE23, EPS15, ERGIC1, ERGIC2, ERGIC3, EXOC2, EXOC4, EXOC6, EXOC6B, EXOC8, F1N380, G5E666, GABARAPL2, GAK, GCC2, GGA1, GGA2, GGA3,
GOLGA7, GOLPH3L, GOLT1A, GOLT1B, GOSR1, GOSR2, HTT, IER3IP1, IGF2R, KDELR1, KDELR2, KLHL12, KLHL20, KRT18, LAMP1, LAPTM5, LLGL1, LMAN2L, LRRK2, M6PR, MAPK15, MIA3, MPPE1, MYO18A, MYO5A,
NBAS, NKD2, NRBP1, NSF, PEF1, PHAF1, PITPNB, PLPP3, PREB, PREPL, RAB13, RAB14, RAB1A, RAB26, RAB31, RAB34, RAB4B, RAB6A, RAB7B, RABEP1, RABGGTA, RER1, RINT1, RUFY1, SAR1A,
SAR1B, SCAP, SCYL1, SEC13, SEC16A, SEC16B, SEC22A, SEC22B, SEC22C, SEC23A, SEC23B, SEC23IP, SEC24A, SEC24B, SEC24C, SEC24D, SEC31A, SEC31B, SNX1, SNX3, SNX8, SORL1, SPAST, SPTBN1, STEEP1,
STX17, STXBP5L, SURF4, SYS1, TBC1D20, TEX261, TFG, TM9SF4, TMED1, TMED3, TMED4, TMED5, TMED6, TMED9, TMEM115, TMF1, TRAPPC1, TRAPPC11, TRAPPC2, TRAPPC2L, TRAPPC4, TRAPPC9, USE1, VAMP5, VAMP7,
VTI1B, WHAMM, YIF1A, YIF1B, YIPF4, YIPF5, YIPF6, YIPF7, YKT6, ZW10

GO term: Golgi vesicle transport
The directed movement of substances into, out of or within the Golgi apparatus, mediated by vesicles.
Identifier: GO:0048193
Parent terms: is a vesicle-mediated transport
Child terms with annotated genes: endoplasmic reticulum to Golgi vesicle-mediated transport (84); retrograde vesicle-mediated transport, Golgi to endoplasmic reticulum (32); intra-Golgi vesicle-mediated transport (26); post-Golgi vesicle-mediated transport (64); early endosome to Golgi transport (12); late endosome to Golgi transport (3); COPI-coated vesicle budding (4); Golgi vesicle budding (5); Golgi vesicle fusion to target membrane (1); vesicle fusion with Golgi apparatus (5); recycling endosome to Golgi transport (1)
